Organism: Homo sapiens
Source: Probes & Drugs

Targets (7):
- ALDH1A1 (aldehyde dehydrogenase 1 family member A1): biochemical pActivity 4.8
- CYP2C19 (cytochrome P450 family 2 subfamily C member 19): biochemical pActivity 5.5
- CYP2C9 (cytochrome P450 family 2 subfamily C member 9): biochemical pActivity 5.65
- KMT2A (lysine methyltransferase 2A): biochemical pActivity 4.6
- MAPT (microtubule associated protein tau): biochemical pActivity 5.0
- MEN1 (menin 1): biochemical pActivity 4.6
- NPSR1 (neuropeptide S receptor 1): biochemical pActivity 4.9

Compound: PD230797
